Organism: Homo sapiens
Source: DisGeNET, all sources
Class: Disease or Syndrome

Score below 0.1, mostly text-mined (36):
- MMP9 (matrix metallopeptidase 9)
- ACTB (actin beta)
- ANXA2 (annexin A2)
- COL9A1 (collagen type IX alpha 1 chain)
- COL9A2 (collagen type IX alpha 2 chain)
- COL9A3 (collagen type IX alpha 3 chain)
- COMP (cartilage oligomeric matrix protein)
- CRK (CRK proto-oncogene, adaptor protein)
- MAPK14 (mitogen-activated protein kinase 14)
- CTNNB1 (catenin beta 1)
- EGFR (epidermal growth factor receptor)
- HMGB1 (high mobility group box 1)
- IL13 (interleukin 13)
- LCN2 (lipocalin 2)
- LGALS9 (galectin 9)
- SERPINE1 (serpin family E member 1)
- MAPK1 (mitogen-activated protein kinase 1)
- RAG1 (recombination activating 1)
- SCN8A (sodium voltage-gated channel alpha subunit 8)
- SSRP1 (structure specific recognition protein 1)
- SYK (spleen associated tyrosine kinase)
- TACR1 (tachykinin receptor 1)
- TGFB2 (transforming growth factor beta 2)
- TRPV1 (transient receptor potential cation channel subfamily V member 1)
- AIMP2 (aminoacyl tRNA synthetase complex interacting multifunctional protein 2)
- SEMA7A (semaphorin 7A (JohnMiltonHagen blood group))
- PDCD5 (programmed cell death 5)
- GRAP2 (GRB2 related adaptor protein 2)
- TLR6 (toll like receptor 6)
- AHSA1 (activator of HSP90 ATPase activity 1)
- CYSLTR1 (cysteinyl leukotriene receptor 1)
- RNF19A (ring finger protein 19A, RBR E3 ubiquitin protein ligase)
- POLDIP2 (DNA polymerase delta interacting protein 2)
- TRPV4 (transient receptor potential cation channel subfamily V member 4)
- MPPE1 (metallophosphoesterase 1)
- PLF (Pulmonary function)

Disease: Asthma chronic
UMLS: C0877430
